Relations of Homo sapiens RCHY1 in MSigDB transcription factor motif sets, through Pathway Commons

RCHY1 has its expression controlled by ALX1; TRAF4.